# Psychological symptom

Organism: Homo sapiens
Source: Enrichr library DisGeNET
Set type: genes associated with a disease
Resource: https://www.disgenet.org

Genes (16):
- ACE2 (angiotensin converting enzyme 2)
- APOE (apolipoprotein E)
- COMT (catechol-O-methyltransferase)
- FMR1 (fragile X messenger ribonucleoprotein 1)
- HTR2C (5-hydroxytryptamine receptor 2C)
- KRT7 (keratin 7)
- MPDZ (multiple PDZ domain crumbs cell polarity complex component)
- NR3C1 (nuclear receptor subfamily 3 group C member 1)
- OXT (oxytocin/neurophysin I prepropeptide)
- OXTR (oxytocin receptor)
- PTGS1 (prostaglandin-endoperoxide synthase 1)
- SCLY (selenocysteine lyase)
- SCN1A (sodium voltage-gated channel alpha subunit 1)
- SLC6A3 (solute carrier family 6 member 3)
- SLC6A4 (solute carrier family 6 member 4)
- TAL1 (TAL bHLH transcription factor 1, erythroid differentiation factor)
